PD226261
Homo sapiens, Probes & Drugs

Targets (8):
- ALDH1A1 (aldehyde dehydrogenase 1 family member A1): biochemical pActivity 4.4
- CYP1A2 (cytochrome P450 family 1 subfamily A member 2): biochemical pActivity 5.1
- CYP2C19 (cytochrome P450 family 2 subfamily C member 19): biochemical pActivity 5.6
- CYP2C9 (cytochrome P450 family 2 subfamily C member 9): biochemical pActivity 5.1
- CYP3A4 (cytochrome P450 family 3 subfamily A member 4): biochemical pActivity 4.75
- MAPK1 (mitogen-activated protein kinase 1): biochemical pActivity 4.9
- RECQL (RecQ like helicase): biochemical pActivity 5.15
- TSHR (thyroid stimulating hormone receptor): biochemical pActivity 5.0
